Organism: Homo sapiens
Source: ChEA3 tissue library, adipose
Content: genes co-expressed with the factor in samples of this tissue

Co-expressed genes (300):
PCDHA5 CACNG2 PRLHR RP11-503N18.5 CAMK2B SLC17A8 IL5RA RALYL EPPK1 LIPH PPARA TRIM41 RP11-617J18.1 KPNB1 AMER3 CYP1A2 PLCE1 ONECUT2 GCNT4 OCLN EEF1A1P14 RUNX3 AC073055.2 PAX1 CTSLP2
ANKS1B HEPACAM RP5-994D16.11 SYT14 ADH6 KCNJ2 NPAS3 TMPRSS3 KICS2 RTEL1P1 ZNF570 MOGAT3 AIPL1 RP11-229P13.2 ASB15 FAM110B SKIDA1 GPR22 GAD2 PRRG3 NINL DLX6 STX1B USP49 CPEB1
RP11-480O10.2 SLC35F1 MED12L AL513523.1 AL513523.2 CCNI2 CNGB1 SLC38A11 TOX4 EYA1 SLC3A1 RP11-350G24.2 LRRC4C CCDC144CP OSBPL6 CTD-2369P2.10 GNAZ APOBEC3D TLR10 GABBR2 TFAP2C YWHAQP5 ZNF100 XKR6 ZNF678
HINFP TEX21P AHDC1 RND2 RP11-334E6.2 ZDHHC2 CEP41 LRRC69 COMMD4 AC000367.1 CA13 CES3 RP11-93O17.2 CREG2 BMPR1AP1 RPS2P45 KIAA1210 DNMT3A SYT5 RP11-473P24.2 CDH7 CELF4 RIPPLY3 FANK1 RAD52
PCNX2 HMGN1P14 PDZD7 CYP4F3 PXMP4 GINS4 TVP23A ABHD18 LLNLF-187D8.1 CSMD1 RP11-628J14.1 ARID3A NPFFR1 SPATA17 SHOX SIM2 SRSF6 PCDHB9 FAM234B PITX1 WDR31 CNKSR2 KXD1 RPS3AP46 NUDT6
RP11-583F2.1 MARVELD3 MPZL3 GJD2 PAK3 GRM3 ACSL6 H4C15 ZNF527 AC073065.3 ZNF578 MYO9A UBTFL9 SRCIN1 ERCC4 PDGFA FBXL17 TBR1 PAX6 ZNF284 GPR35 CNR2 RAD51C RP4-569D19.5 KAT7
CENPQ PAX5 NT5DC3 SLC14A1 ZNF836 TNFSF13B ACVR2A SLITRK5 KAT8 SLC41A2 ZNF66 ATP1B2 SPATA4 FOXL2NB RAP2C SCYL3 KBTBD7 TMEM144 PRRT2 AP000925.2 COA6 PIAS2 TNFRSF13C P2RX4 ANK3
EGLN3 GAREM1 HAUS5 U2AF1L4 PCDHB1 AFMID RIC3 PDE6B NCALD MS4A10 ST7L ZNF70 ZNF268 GPR135 BTBD7P1 NMD3 BMPR1B TGIF2 TIAL1 SLC15A1 ZNF414 PIGX HNF1B CHST5 FAM76A
RP11-43P5.1 PAN3 GPR85 SDC3 AC091493.1 SNX27 FAM110D B3GNT7 MMS22L SENP2 SLC35E2A GDPGP1 ANO5 CD47 LDB3 RAB12 AMMECR1 CD226 CDC42SE1 MYOG APBA1 KSR2 SYT12 HAUS3 COG7
CPNE5 STRIP2 NRXN3 ZNG1E BCDIN3D CTD-2062F14.2 HDAC9 FGF18 SLFN13 CARMIL1 WDR43 PLEKHA3 SUZ12P1 PHIP MRPS23 IFT88 RPGRIP1 KCNMB4 RBM43 MEMO1 TRIM72 SCN3B PARD6B CELF5 NTNG1
RFC3 GRIN2A RSRC1 HS3ST2 ZBTB20 CHIC2 ERVMER34-1 METTL9 MTTP MIXL1 PTGIR OTUD7B ALG14 SHISA2 B3GAT2 CEBPZOS RBM41 SHROOM1 PCDHGA10 ZNF333 DCLRE1C PGBD4 NHLRC2 GBP1P1 ZNF286B
DSTYK ZNF280B PCSK6 C16orf54 REX1BD MIR1915HG ELAVL3 HACE1 SLX4IP PIGR EXPH5 WDR36 RP11-38O23.4 EFCAB11 CFAP157 KCNJ3 ZNF688 TRIM59 Z97634.3 TRIM38 PPM1N DAPP1 CYCSP35 RBM23 EFCAB3

Transcription factor: TBX5 (T-box transcription factor 5)
